Synthesis and Degradation of Ketone Bodies
Mus musculus, miEAA, miRPathDB WikiPathways mature

microRNAs (1):
- mmu-miR-127-3p
